glycosyltransferase activity
Pseudomonas aeruginosa PAO1, Gene Ontology annotations

Catalysis of the transfer of a glycosyl group from one compound (donor) to another (acceptor).

Identifier: GO:0016757
Synonyms: transferase activity, transferring glycosyl groups; transglycosidase activity; transglycosylase activity
Parent terms: is a transferase activity
Child terms with annotated genes: UDP-glycosyltransferase activity (6); O-antigen ligase activity (1); lipopolysaccharide heptosyltransferase activity (2); phosphatidylglycerol-prolipoprotein diacylglyceryl transferase activity (1); hexosyltransferase activity (31); pentosyltransferase activity (32); Kdo transferase activity (1); S-adenosylmethionine:tRNA ribosyltransferase-isomerase activity (1)
Aspect: molecular function
Evidence codes: EXP inferred from experiment; IBA biological aspect of ancestor; IDA direct assay; IEA electronic annotation; IMP mutant phenotype; ISS sequence or structural similarity; TAS traceable author statement

Genes annotated directly (22):
- pslC (biofilm formation protein PslC): enables, ISS PMID:21991261
- PA1391 (glycosyl transferase family protein): enables, IEA; IBA
- pslH (biofilm formation protein PslH): enables, IBA; IEA
- PA5456 (hypothetical protein): enables, IDA PMID:23341552; IBA
- pelF (pellicle/biofilm biosynthesis glycosyltransferase PelF): enables, IDA PMID:23435893
- PA5455 (hypothetical protein): enables, IDA PMID:23341552; IBA
- wbpZ (glycosyltransferase WbpZ): enables, EXP PMID:23664878; IEA
- waaG (UDP-glucose:(heptosyl) LPS alpha 1,3-glucosyltransferase WaaG): enables, IEA; IBA
- PA5004 (glycosyl transferase family protein): enables, TAS PMID:21700666; IEA
- wbpX (glycosyltransferase WbpX): enables, IMP PMID:9680202; IEA; IBA
- wbpL (glycosyltransferase WbpL): enables, IMP PMID:9680202
- PA1385 (glycosyl transferase family protein): enables, IEA; IBA
- PA1014 (glycosyl transferase family protein): enables, IBA
- pslJ (biofilm formation protein PslJ): enables, IBA
- wbpH (glycosyltransferase WbpH): enables, IEA; ISS PMID:8939432
- wapR (alpha-1,3-rhamnosyltransferase WapR): enables, IDA PMID:18178733; IBA
- wbpY (glycosyltransferase WbpY): enables, IMP PMID:9680202; IEA; IBA
- wzy (B-band O-antigen polymerase): enables, ISS PMID:20418877
- waaL (O-antigen ligase WaaL): enables, IDA PMID:17697256; IBA
- wbpJ (glycosyl transferase WbpJ): enables, IEA; ISS PMID:8939432
- pslI (biofilm formation protein PslI): enables, IBA; IEA
- migA (alpha-1,6-rhamnosyltransferase MigA): enables, IDA PMID:18178733; IBA

Genes annotated directly: enables, IEA (11):
waaC PA2165 PA4818 PA4311 PA0842 PA2151 pslF arnT arnC trpD waaF

Further genes annotated to more specific terms (50):
alg44, alg8, apt, cobU, eta, exoS, exoT, ftsI, ftsW, glgB, glgP, hisF1, hisF2, hisG, hisH1, hisH2, lgt, lpxB, mdoH, mrcB, murG, nadC, ndvB, PA0054, PA0378,
PA0788, PA1197, PA1469, PA1574, PA2163, PA2609, PA2852, PA3004, PA4543, PA4645, PA5298, pbpC, phnB, ponA, ptxR, purF, pyrE, pyrR, queA, rhlB, rhlC, rodA, tgt, upp, waaA
